embryo development ending in birth or egg hatching
Drosophila melanogaster, Gene Ontology annotations

The process whose specific outcome is the progression of an embryo over time, from zygote formation until the end of the embryonic life stage. The end of the embryonic life stage is organism-specific and may be somewhat arbitrary; for mammals it is usually considered to be birth, for insects the hatching of the first instar larva from the eggshell.

Identifier: GO:0009792
Parent terms: is a embryo development; is a animal gross anatomical part developmental process
Child terms with annotated genes: embryonic development via the syncytial blastoderm (166)
Aspect: biological process
Evidence codes: IDA direct assay; IEA electronic annotation; IEP expression pattern; IMP mutant phenotype; ISS sequence or structural similarity; NAS non-traceable author statement; TAS traceable author statement

Genes annotated directly (14):
- InR (Insulin-like receptor): involved in, IEP PMID:2454394
- Smn (survival motor neuron): involved in, IMP PMID:12783845
- alphaTub67C (alpha-Tubulin at 67C): involved in, IMP PMID:2499514
- lark (lark): involved in, IMP PMID:8307324
- Trf (TBP-related factor): involved in, ISS
- Yp3 (Yolk protein 3): involved in, IMP PMID:1909425
- cora (coracle): involved in, IMP PMID:8162854
- elav (embryonic lethal abnormal vision): involved in, NAS PMID:10893231
- BthD (BthD selenoprotein): involved in, IDA PMID:11493597
- wbl (windbeutel): involved in, TAS PMID:12766950
- kay (kayak): involved in, IMP PMID:2116361
- Deaf1 (Deformed epidermal autoregulatory factor-1): involved in, IMP PMID:12112874
- SelG (Selenoprotein G): involved in, IDA PMID:11493597
- Egfr (Epidermal growth factor receptor): involved in, IMP PMID:8070664

Genes annotated directly: involved in, IEA (7):
crb, N, Col4a1, ash1, Ack-like, dlg1, vkg

Further genes annotated to more specific terms (155):
a6, Abl, Ack, AGO2, alph, alpha-Cat, aop, Apc2, arm, Arp3, Arpc1, barr, bsk, Btk, Bx42, cbt, Cdc42, Cdc7, Cdk1, chic, chn, chrb, Cka, cno, Cp190,
cv-c, CycB, Dab, Ddx1, dia, dib, Doc1, Dok, dpp, Dronc, dsh, Eb1, ecd, EcR, ed, Eip63E, Elba1, emc, ems, ena, exu, faf, FER, gbb, Ggamma1,
Hakai, hep, hid, Inx3, jar, Jra, jumu, KCNQ, kirre, Klf15, kn, l(2)gl, l(3)mbt, Lkb1, lncRNA:acal, lolal, lwr, mbc, Mbs, Mcr, mei-41, mirr, mmy, msn, Mtl,
Myo10A, mys, Nmt, Npc1b, Nrx-IV, oc, Pak, pcm, PDZ-GEF, peb, phtm, Pkn, POSH, prg, puc, pum, put, Pvf1, Pvr, pyd, Rab11, Rab30, Rab5, Rac1, Rac2,
Rap1, Ras85D, raw, rhea, rho, Rho1, RhoGEF2, rib, Rif1, Rok, Sac1, sad, scaf, scb, sced, scrib, scyl, Sec61alpha, Sema1b, Sema5c, sgg, Shark, shd, shg, shn,
shot, sinu, slpr, Smurf, sns, spi, spo, sqh, sr, Src42A, srp, stck, step, Tak1, thr, tkv, Traf4, Traf6, tsh, tup, upd1, upd2, upd3, ush, Vav,
Wee1, wg, yrt, zfh1, zip
